Disease: developmental and epileptic encephalopathy 24
Species: Xenopus tropicalis
Database: Alliance of Genome Resources disease annotations
Description: A developmental and epileptic encephalopathy characterized by onset in infancy of refactory seizures, severely impaired global development, intellectual disability, and behavioral abnormalities that has material basis in heterozygous mutation in the HCN1 gene on chromosome 5p12.
Identifier: DOID:0080429
Synonyms: DEE24; early infantile epileptic encephalopathy 24; EIEE24
Parent terms: is a early infantile epileptic encephalopathy; is a autosomal dominant disease; is a developmental and epileptic encephalopathy
Evidence codes: IEA electronic annotation

Associated genes (1):
- hcn1 (hyperpolarization activated cyclic nucleotide gated potassium channel 1): implicated via orthology, IEA based on HCN1 (Hsa)
